Phenotype: Ovarian carcinoma
Species: Homo sapiens
Database: Human Phenotype Ontology gene annotations
Description: A malignant neoplasm originating from the surface ovarian epithelium.
Identifier: HP:0025318
Synonyms: Ovarian epithelial cancer
Parent terms: is a Ovarian neoplasm

Genes with this phenotype in their diseases (14):
- BRCA1 (BRCA1 DNA repair associated): Familial pancreatic carcinoma (ORPHA:1333, occasional); Fanconi anemia, complementation group S (OMIM:617883, 1/1)
- BRCA2 (BRCA2 DNA repair associated): Familial pancreatic carcinoma (ORPHA:1333, occasional)
- CDKN2A (cyclin dependent kinase inhibitor 2A): Familial pancreatic carcinoma (ORPHA:1333, occasional)
- KRAS (KRas proto-oncogene, GTPase): Familial pancreatic carcinoma (ORPHA:1333, occasional)
- PALB2 (partner and localizer of BRCA2): Familial pancreatic carcinoma (ORPHA:1333, occasional)
- PALLD (palladin, cytoskeletal associated protein): Familial pancreatic carcinoma (ORPHA:1333, occasional)
- PDE11A (phosphodiesterase 11A): Carney complex (ORPHA:1359, occasional)
- PRKAR1A (protein kinase cAMP-dependent type I regulatory subunit alpha): Carney complex (ORPHA:1359, occasional)
- PTCH1 (patched 1): basal cell nevus syndrome 1 (OMIM:109400)
- PTEN (phosphatase and tensin homolog): Cowden syndrome 1 (OMIM:158350)
- RABL3 (RAB, member of RAS oncogene family like 3): Familial pancreatic carcinoma (ORPHA:1333, occasional)
- RAD51C (RAD51 paralog C): breast-ovarian cancer, familial, susceptibility to, 3 (OMIM:613399)
- SMAD4 (SMAD family member 4): Familial pancreatic carcinoma (ORPHA:1333, occasional)
- TP53 (tumor protein p53): Familial pancreatic carcinoma (ORPHA:1333, occasional)
